Organism: Rattus norvegicus
Source: Rat Genome Database disease ontology annotations
Evidence codes: ISO sequence orthology; ISS sequence or structural similarity

Genes annotated directly (1):
- Ap5z1 (adaptor related protein complex 5 subunit zeta 1): ISO from OMIM; ISO from ClinVar PMID:16199547; ISS from MouseDO

Disease: hereditary spastic paraplegia 48
A hereditary spastic paraplegia that has material basis in mutation in the AP5Z1 gene on chromosome 7p22.1.
Identifier: DOID:0110800
Synonyms: autosomal recessive spastic paraplegia 48; autosomal recessive spastic paraplegia type 48; spastic paraplegia 48; SPG48
Parent terms: is a autosomal recessive disease; is a hereditary spastic paraplegia
